cataract 30
Mus musculus, Alliance of Genome Resources disease annotations

A cataract that has material basis in heterozygous mutation in the VIM gene on chromosome 10p13.

Identifier: DOID:0110248
Synonyms: CATARACT 30, MULTIPLE TYPES; Cataract 30, pulverulent; cataract Coppock-like; Cataract, Nuclear Diffuse Nonprogressive; CTRCT30; Dusty cataract
Parent terms: is a autosomal dominant disease; is a cataract
Evidence codes: IEA electronic annotation; TAS traceable author statement

Associated genes (1):
- Vim (vimentin): implicated, TAS (Tg(Vim*R113C)1Tmm) PMID:18940912 | implicated via orthology, IEA based on VIM (Hsa)
